cerebellar ataxia, impaired intellectual development, and dysequilibrium syndrome 4
Homo sapiens, Alliance of Genome Resources disease annotations

A cerebellar ataxia, impaired intellectual development, and dysequilibrium syndrome that has material basis in homozygous or compound heterozygous mutation in the ATP8A2 gene on chromosome 13q12.13.

Identifier: DOID:0070559
Synonyms: ATP8A2-RELATED CONDITION; CAMRQ4; CAMRQ syndrome 4; cerebellar ataxia and mental retardation with or without quadrupedal locomotion 4; CEREBELLAR ATAXIA, INTELLECTUAL DISABILITY, AND DYSEQUILIBRIUM SYNDROME 4; cerebellar ataxia, mental retardation, and disequilibrium syndrome 4
Parent terms: is a cerebellar ataxia, impaired intellectual development, and dysequilibrium syndrome
Evidence codes: IAGP association of genotype and phenotype

Associated genes (1):
- ATP8A2 (ATPase phospholipid transporting 8A2): implicated, IAGP
